Gene set: Reg of Endoplasmic Reticulum Stress-Induced Intrinsic Apoptotic Signaling Pathway (GO:1902235)
Species: Homo sapiens
Database: Enrichr library GO Biological Process 2026
Set type: genes annotated to a Gene Ontology biological process
Resource: http://www.geneontology.org/

Genes (27):
- APP (amyloid beta precursor protein)
- BBC3 (BCL2 binding component 3)
- BCL2L1 (BCL2 like 1)
- BCL2L11 (BCL2 like 11)
- BOK (BCL2 family apoptosis regulator BOK)
- CREB3 (cAMP responsive element binding protein 3)
- CREB3L1 (cAMP responsive element binding protein 3 like 1)
- DDIT3 (DNA damage inducible transcript 3)
- EIF2AK3 (eukaryotic translation initiation factor 2 alpha kinase 3)
- FCGR2B (Fc gamma receptor IIb)
- HERPUD1 (homocysteine inducible ER protein with ubiquitin like domain 1)
- HSPA1A (heat shock protein family A (Hsp70) member 1A)
- LRRK2 (leucine rich repeat kinase 2)
- MAGEA3 (MAGE family member A3)
- NCK1 (NCK adaptor protein 1)
- NCK2 (NCK adaptor protein 2)
- OPA1 (OPA1 mitochondrial dynamin like GTPase)
- PARK7 (Parkinsonism associated deglycase)
- PMAIP1 (phorbol-12-myristate-13-acetate-induced protein 1)
- PRKN (parkin RBR E3 ubiquitin protein ligase)
- PTPN1 (protein tyrosine phosphatase non-receptor type 1)
- RNF183 (ring finger protein 183)
- SELENOS (selenoprotein S)
- SYVN1 (synoviolin 1)
- TMBIM6 (transmembrane BAX inhibitor motif containing 6)
- TXNDC12 (thioredoxin domain containing 12)
- XBP1 (X-box binding protein 1)
